Organism: Homo sapiens
Source: Rat Genome Database disease ontology annotations
Evidence codes: IAGP association of genotype and phenotype

Genes annotated directly (1):
- IFT74 (intraflagellar transport 74): IAGP from ClinVar; IAGP from OMIM; IAGP from ClinVar PMID:17576681; 2 more

Disease: Bardet-Biedl syndrome 22
A Bardet-Biedl syndrome that is retinitis pigmentosa, obesity, polydactyly, hypogonadism, and intellectual disability has material basis in compound heterozygous or homozygous mutation in the IFT74 gene on chromosome 9p21.
Identifier: DOID:0081011
Synonyms: BBS22
Parent terms: is a Bardet-Biedl syndrome
